Organism: Mus musculus (genes given as human orthologs)
Source: Harmonizome dataset MPO Gene-Phenotype Associations
Set type: phenotype
Association: gene-phenotype associations from phenotyping studies of knockout mice
Measurement: association by various assays depending on phenotype

Genes (93):
- IRAK3 (interleukin 1 receptor associated kinase 3)
- CYP19A1 (cytochrome P450 family 19 subfamily A member 1)
- RASSF2 (Ras association domain family member 2)
- BGLAP (bone gamma-carboxyglutamate protein)
- INPP5D (inositol polyphosphate-5-phosphatase D)
- THRA (thyroid hormone receptor alpha)
- SGPL1 (sphingosine-1-phosphate lyase 1)
- TNFSF11 (TNF superfamily member 11)
- IAPP (islet amyloid polypeptide)
- CD47 (CD47 molecule)
- LIFR (LIF receptor subunit alpha)
- KL (klotho)
- ID1 (inhibitor of DNA binding 1)
- THRB (thyroid hormone receptor beta)
- IGHM (immunoglobulin heavy constant mu)
- TMEM64 (transmembrane protein 64)
- VCP (valosin containing protein)
- ITGB3 (integrin subunit beta 3)
- PTH (parathyroid hormone)
- C3 (complement C3)
- TNFRSF11A (TNF receptor superfamily member 11a)
- SUCO (SUN domain containing ossification factor)
- SH3BP2 (SH3 domain binding protein 2)
- NOS2 (nitric oxide synthase 2)
- MC4R (melanocortin 4 receptor)
- GNPTAB (N-acetylglucosamine-1-phosphate transferase subunits alpha and beta)
- SPARC (secreted protein acidic and cysteine rich)
- MMP2 (matrix metallopeptidase 2)
- LRRK1 (leucine rich repeat kinase 1)
- FOSL2 (FOS like 2, AP-1 transcription factor subunit)
- HSPG2 (heparan sulfate proteoglycan 2)
- AKR1A1 (aldo-keto reductase family 1 member A1)
- PDK4 (pyruvate dehydrogenase kinase 4)
- C3AR1 (complement C3a receptor 1)
- CNOT3 (CCR4-NOT transcription complex subunit 3)
- SPP1 (secreted phosphoprotein 1)
- HCST (hematopoietic cell signal transducer)
- PLCG2 (phospholipase C gamma 2)
- TNFRSF11B (TNF receptor superfamily member 11b)
- CLEC2D (C-type lectin domain family 2 member D)
- NFE2 (nuclear factor, erythroid 2)
- HIVEP3 (HIVEP zinc finger 3)
- NPY2R (neuropeptide Y receptor Y2)
- INPP4B (inositol polyphosphate-4-phosphatase type II B)
- ESR1 (estrogen receptor 1)
- ESRRA (estrogen related receptor alpha)
- CEBPB (CCAAT enhancer binding protein beta)
- CTSK (cathepsin K)
- NFKB1 (nuclear factor kappa B subunit 1)
- DKK2 (dickkopf Wnt signaling pathway inhibitor 2)
- CARTPT (CART prepropeptide)
- TCIRG1 (T cell immune regulator 1, ATPase H+ transporting V0 subunit a3)
- AGER (advanced glycosylation end-product specific receptor)
- SQSTM1 (sequestosome 1)
- WDR1 (WD repeat domain 1)
- ANKRD11 (ankyrin repeat domain 11)
- COL10A1 (collagen type X alpha 1 chain)
- C5AR1 (complement C5a receptor 1)
- CTSV (cathepsin V)
- STAT1 (signal transducer and activator of transcription 1)
- FBLIM1 (filamin binding LIM protein 1)
- IL6ST (interleukin 6 cytokine family signal transducer)
- TCF7 (transcription factor 7)
- FOS (Fos proto-oncogene, AP-1 transcription factor subunit)
- CCR2 (C-C motif chemokine receptor 2)
- LIMD1 (LIM domain containing 1)
- PTHLH (parathyroid hormone like hormone)
- TOB2 (transducer of ERBB2, 2)
- EGR1 (early growth response 1)
- NCOR2 (nuclear receptor corepressor 2)
- POSTN (periostin)
- GPR55 (G protein-coupled receptor 55)
- TRPV5 (transient receptor potential cation channel subfamily V member 5)
- GAB2 (GRB2 associated binding protein 2)
- RGS10 (regulator of G protein signaling 10)
- CLDN18 (claudin 18)
- GATA1 (GATA binding protein 1)
- NLRP3 (NLR family pyrin domain containing 3)
- CCL13 (C-C motif chemokine ligand 13)
- FGFR3 (fibroblast growth factor receptor 3)
- FARP2 (FERM, ARH/RhoGEF and pleckstrin domain protein 2)
- LIF (LIF interleukin 6 family cytokine)
- P2RX7 (purinergic receptor P2X 7)
- GGT1 (gamma-glutamyltransferase 1)
- MSX2 (msh homeobox 2)
- CLCN7 (Cl-/H+ antiporter 7)
- MITF (melanocyte inducing transcription factor)
- CSF1 (colony stimulating factor 1)
- CAMK4 (calcium/calmodulin dependent protein kinase IV)
- EBF1 (EBF transcription factor 1)
- LRP5 (LDL receptor related protein 5)
- IRS1 (insulin receptor substrate 1)
- CYP27B1 (cytochrome P450 family 27 subfamily B member 1)

Set: abnormal osteoclast cell number
deviation from the average number of the specialized phagocytic cells associated with the absorption and removal of the mineralized matrix of bone tissue (Mammalian Phenotype Ontology, MP_0004983)
Link: http://www.informatics.jax.org/searches/Phat.cgi?id=MP:0004983
